Organism: Homo sapiens
Source: Probes & Drugs

Targets (16):
- ALDH1A1 (aldehyde dehydrogenase 1 family member A1): biochemical pActivity 4.55
- ALOX15 (arachidonate 15-lipoxygenase): biochemical pActivity 5.5
- HPGD (15-hydroxyprostaglandin dehydrogenase): biochemical pActivity 4.8
- HSD17B10 (hydroxysteroid 17-beta dehydrogenase 10): biochemical pActivity 5.15
- KDM4E (lysine demethylase 4E): biochemical pActivity 4.5
- KMT2A (lysine methyltransferase 2A): biochemical pActivity 4.65
- L3MBTL1 (L3MBTL histone methyl-lysine binding protein 1): biochemical pActivity 4.4
- LMNA (lamin A/C): biochemical pActivity 5.0
- MAPK1 (mitogen-activated protein kinase 1): biochemical pActivity 4.5
- MEN1 (menin 1): biochemical pActivity 4.65
- NPC1 (NPC intracellular cholesterol transporter 1): biochemical pActivity 5.5
- POLB (DNA polymerase beta): biochemical pActivity 4.5
- RAB9A (RAB9A, member RAS oncogene family): biochemical pActivity 5.85
- RORC (RAR related orphan receptor C): biochemical pActivity 5.3
- SMN1 (survival of motor neuron 1, telomeric): biochemical pActivity 4.45
- TGR: biochemical pActivity 4.4

Compound: WAY-616404
